# negative regulation of proteasomal protein catabolic process (GO:1901799)

Organism: Homo sapiens
Source: miEAA, GO Annotations indirect mature

microRNAs (196):
hsa-miR-1208 hsa-miR-1226-3p hsa-miR-1233-5p hsa-miR-1234-3p hsa-miR-1238-5p hsa-miR-1249-5p hsa-miR-1269a hsa-miR-1269b hsa-miR-1272 hsa-miR-1285-3p hsa-miR-1288-3p hsa-miR-1291 hsa-miR-1302 hsa-miR-1323 hsa-miR-134-5p hsa-miR-1343-3p hsa-miR-1343-5p hsa-miR-142-3p hsa-miR-1468-3p hsa-miR-151a-3p hsa-miR-15b-5p hsa-miR-17-3p hsa-miR-181a-5p hsa-miR-181b-5p hsa-miR-181c-5p
hsa-miR-181d-5p hsa-miR-185-3p hsa-miR-186-5p hsa-miR-1909-3p hsa-miR-193a-3p hsa-miR-193b-3p hsa-miR-194-3p hsa-miR-1976 hsa-miR-19b-3p hsa-miR-214-3p hsa-miR-224-5p hsa-miR-26a-1-3p hsa-miR-26a-2-3p hsa-miR-26b-5p hsa-miR-296-3p hsa-miR-296-5p hsa-miR-30a-5p hsa-miR-30b-5p hsa-miR-30c-5p hsa-miR-30d-5p hsa-miR-30e-5p hsa-miR-3117-5p hsa-miR-3118 hsa-miR-3136-5p hsa-miR-3144-5p
hsa-miR-3185 hsa-miR-3187-3p hsa-miR-3187-5p hsa-miR-3190-5p hsa-miR-3191-3p hsa-miR-3194-5p hsa-miR-320a-3p hsa-miR-335-5p hsa-miR-3619-5p hsa-miR-3662 hsa-miR-3675-5p hsa-miR-369-3p hsa-miR-370-3p hsa-miR-374a-5p hsa-miR-374b-5p hsa-miR-3919 hsa-miR-411-5p hsa-miR-4272 hsa-miR-4279 hsa-miR-4283 hsa-miR-4292 hsa-miR-4298 hsa-miR-4300 hsa-miR-4439 hsa-miR-4449
hsa-miR-4489 hsa-miR-4513 hsa-miR-4515 hsa-miR-451b hsa-miR-4529-3p hsa-miR-4529-5p hsa-miR-4530 hsa-miR-455-3p hsa-miR-4641 hsa-miR-4648 hsa-miR-4652-5p hsa-miR-4688 hsa-miR-4698 hsa-miR-4716-3p hsa-miR-4722-3p hsa-miR-4723-5p hsa-miR-4731-3p hsa-miR-4740-5p hsa-miR-4756-3p hsa-miR-4768-3p hsa-miR-4789-5p hsa-miR-4796-5p hsa-miR-4801 hsa-miR-4802-5p hsa-miR-484
hsa-miR-485-5p hsa-miR-497-3p hsa-miR-5003-5p hsa-miR-5007-3p hsa-miR-5009-5p hsa-miR-501-5p hsa-miR-505-5p hsa-miR-5189-5p hsa-miR-518c-5p hsa-miR-539-5p hsa-miR-548aa hsa-miR-548aj-5p hsa-miR-548ap-3p hsa-miR-548aw hsa-miR-548f-5p hsa-miR-548g-5p hsa-miR-548m hsa-miR-548o-3p hsa-miR-548t-3p hsa-miR-548x-5p hsa-miR-551b-5p hsa-miR-556-3p hsa-miR-5591-5p hsa-miR-5680 hsa-miR-5692b
hsa-miR-5692c hsa-miR-5698 hsa-miR-6090 hsa-miR-612 hsa-miR-615-3p hsa-miR-626 hsa-miR-634 hsa-miR-6499-3p hsa-miR-6504-3p hsa-miR-6505-5p hsa-miR-6507-3p hsa-miR-6510-5p hsa-miR-6515-5p hsa-miR-653-3p hsa-miR-661 hsa-miR-665 hsa-miR-671-5p hsa-miR-6716-5p hsa-miR-6721-5p hsa-miR-6722-3p hsa-miR-6724-5p hsa-miR-6726-5p hsa-miR-6727-3p hsa-miR-6736-3p hsa-miR-6742-3p
hsa-miR-6743-5p hsa-miR-6747-3p hsa-miR-6758-5p hsa-miR-6771-3p hsa-miR-6773-5p hsa-miR-6775-3p hsa-miR-6778-5p hsa-miR-6783-3p hsa-miR-6791-3p hsa-miR-6791-5p hsa-miR-6794-5p hsa-miR-6797-5p hsa-miR-6798-5p hsa-miR-6810-5p hsa-miR-6827-5p hsa-miR-6829-3p hsa-miR-6832-5p hsa-miR-6847-3p hsa-miR-6852-5p hsa-miR-6855-3p hsa-miR-6856-5p hsa-miR-6857-3p hsa-miR-6858-3p hsa-miR-6860 hsa-miR-6870-5p
hsa-miR-6873-5p hsa-miR-6876-3p hsa-miR-6884-5p hsa-miR-6893-3p hsa-miR-7107-5p hsa-miR-7111-5p hsa-miR-7153-3p hsa-miR-7156-3p hsa-miR-761 hsa-miR-7844-5p hsa-miR-8058 hsa-miR-8063 hsa-miR-8084 hsa-miR-877-3p hsa-miR-920 hsa-miR-92a-1-5p hsa-miR-92a-3p hsa-miR-93-3p hsa-miR-939-3p hsa-miR-939-5p hsa-miR-9500
